small GTPase mediated signal transduction
Homo sapiens, miEAA, miRPathDB GO Biological process mature

microRNAs (33):
hsa-miR-146a-5p, hsa-miR-125a-5p, hsa-miR-126-3p, hsa-miR-19b-3p, hsa-miR-101-3p, hsa-miR-203a-3p, hsa-miR-15a-5p, hsa-miR-206, hsa-miR-34a-5p, hsa-miR-139-5p, hsa-miR-424-5p, hsa-miR-31-5p, hsa-miR-214-3p, hsa-miR-124-3p, hsa-miR-1908-5p, hsa-miR-29a-3p, hsa-miR-6838-5p, hsa-miR-429, hsa-miR-663a, hsa-miR-200c-3p, hsa-miR-17-5p, hsa-miR-19a-3p, hsa-miR-195-5p, hsa-miR-181a-5p, hsa-miR-132-3p,
hsa-miR-1-3p, hsa-miR-141-3p, hsa-miR-218-5p, hsa-miR-200a-3p, hsa-miR-200b-3p, hsa-miR-152-3p, hsa-miR-223-3p, hsa-miR-497-5p
